# positive regulation of mRNA splicing, via spliceosome

Organism: Homo sapiens
Source: Gene Ontology annotations
Aspect: biological process
Evidence codes: IBA biological aspect of ancestor; IDA direct assay; IGI genetic interaction; IMP mutant phenotype; ISS sequence or structural similarity; NAS non-traceable author statement

Any process that activates or increases the rate or extent of mRNA splicing via a spliceosomal mechanism.

Genes annotated directly (15):
- CELF3 (CUGBP Elav-like family member 3): involved in, IDA PMID:15009664
- CELF4 (CUGBP Elav-like family member 4): involved in, IDA PMID:15009664
- CLNS1A (chloride nucleotide-sensitive channel 1A): involved in, NAS PMID:11756452
- DAZAP1 (DAZ associated protein 1): involved in, IBA
- NCBP1 (nuclear cap binding protein subunit 1): involved in, IMP PMID:23793891
- NUP98 (nucleoporin 98 and 96 precursor): involved in, IMP PMID:28221134
- PRDX6 (peroxiredoxin 6): involved in, IGI with STH PMID:16186110
- PRMT5 (protein arginine methyltransferase 5): involved in, NAS PMID:11756452
- RBMX (RNA binding motif protein X-linked): involved in, ISS
- RPS6KB1 (ribosomal protein S6 kinase B1): involved in, IDA PMID:29153836
- SNW1 (SNW domain containing 1): involved in, IMP PMID:12840015
- STH (saitohin): involved in, IGI with PRDX6 PMID:16186110
- THRAP3 (thyroid hormone receptor associated protein 3): involved in, IMP PMID:20123736
- TRA2B (transformer 2 beta homolog): involved in, IDA PMID:15009664
- WDR77 (WD repeat domain 77): involved in, NAS PMID:11756452

Complexes and other annotated entities (2):
- hsa-miR-124-3p: involved in, ISS
- PRMT5 methylosome complex, CLNS1A variant: involved in, NAS PMID:11756452

Identifier: GO:0048026
Synonyms: positive regulation of nuclear mRNA splicing, via spliceosome; up regulation of nuclear mRNA splicing, via spliceosome; up-regulation of nuclear mRNA splicing, via spliceosome; upregulation of nuclear mRNA splicing, via spliceosome
Parent terms: is a positive regulation of RNA splicing; is a regulation of mRNA splicing, via spliceosome; is a positive regulation of mRNA processing
Regulates: positively regulates mRNA splicing, via spliceosome
